Organism: Rattus norvegicus
Source: Reactome, Enrichment Map gene sets
Note: members projected from human orthologs

Genes (43):
Adrm1, Eif4g1, Hnrnpd, Hspa1a, Hspa1b, Hspa8, Hspb1, Pabpc1, Psma1, Psma2, Psma3, Psma4, Psma5, Psma6, Psma7, Psmb1, Psmb2, Psmb3, Psmb4, Psmb5, Psmb6, Psmb6l1, Psmb7, Psmc1, Psmc2,
Psmc3, Psmc4, Psmc5, Psmc6, Psmd1, Psmd11, Psmd12, Psmd13, Psmd14, Psmd2, Psmd3, Psmd6, Psmd7, Psmd8, Rps27a, Ubb, Ubbl1, Ubc

Pathway: AUF1 (hnRNP D0) binds and destabilizes mRNA
Identifier: R-RNO-450408.1
